microRNA set: mir-4637
Organism: Homo sapiens
Source: miEAA, miRBase Family precursor

microRNAs (1):
- hsa-mir-4637
